# fructose 2,6-bisphosphate metabolic process (GO:0006003)

Organism: Homo sapiens
Source: miEAA, GO Annotations indirect mature

microRNAs (126):
- hsa-miR-515-5p
- hsa-miR-6499-3p
- hsa-miR-6500-3p
- hsa-miR-6780a-5p
- hsa-miR-548n
- hsa-miR-3925-3p
- hsa-miR-6134
- hsa-miR-181a-5p
- hsa-miR-193b-3p
- hsa-miR-96-5p
- hsa-miR-423-5p
- hsa-miR-6775-3p
- hsa-miR-1296-3p
- hsa-miR-8063
- hsa-miR-3185
- hsa-miR-4698
- hsa-miR-122-3p
- hsa-miR-26b-5p
- hsa-miR-106b-5p
- hsa-miR-627-3p
- hsa-miR-6747-3p
- hsa-miR-122-5p
- hsa-miR-3614-5p
- hsa-miR-1233-5p
- hsa-miR-498-5p
- hsa-miR-6799-5p
- hsa-miR-125a-3p
- hsa-miR-1976
- hsa-miR-4714-3p
- hsa-miR-491-5p
- hsa-miR-204-5p
- hsa-miR-4279
- hsa-miR-6782-3p
- hsa-miR-4693-3p
- hsa-miR-765
- hsa-miR-4481
- hsa-miR-6516-5p
- hsa-miR-605-5p
- hsa-miR-6086
- hsa-miR-6778-5p
- hsa-miR-6759-3p
- hsa-miR-1247-3p
- hsa-miR-4745-5p
- hsa-miR-6807-5p
- hsa-miR-519e-5p
- hsa-miR-526b-3p
- hsa-miR-4668-3p
- hsa-miR-5197-5p
- hsa-miR-6865-3p
- hsa-miR-188-5p
- hsa-miR-6856-5p
- hsa-miR-1304-3p
- hsa-miR-519d-3p
- hsa-miR-3689b-3p
- hsa-miR-93-5p
- hsa-miR-585-5p
- hsa-miR-219b-3p
- hsa-miR-4644
- hsa-miR-3150b-3p
- hsa-miR-6870-3p
- hsa-miR-6758-5p
- hsa-miR-552-3p
- hsa-miR-6892-3p
- hsa-miR-335-5p
- hsa-miR-6880-5p
- hsa-miR-377-5p
- hsa-miR-382-5p
- hsa-miR-4740-3p
- hsa-miR-6780b-5p
- hsa-miR-34a-5p
- hsa-miR-4728-5p
- hsa-miR-6866-3p
- hsa-miR-548t-5p
- hsa-miR-2110
- hsa-miR-4722-3p
- hsa-miR-21-5p
- hsa-miR-6883-5p
- hsa-miR-4725-3p
- hsa-miR-3190-5p
- hsa-miR-106a-5p
- hsa-miR-1185-1-3p
- hsa-miR-4306
- hsa-miR-193a-3p
- hsa-miR-1285-5p
- hsa-miR-3926
- hsa-miR-6727-3p
- hsa-miR-3689a-3p
- hsa-miR-182-5p
- hsa-miR-548az-5p
- hsa-miR-1273h-5p
- hsa-miR-1306-5p
- hsa-miR-6779-5p
- hsa-miR-4642
- hsa-miR-1185-2-3p
- hsa-miR-6832-3p
- hsa-miR-455-3p
- hsa-miR-183-5p
- hsa-miR-3689c
- hsa-miR-1271-5p
- hsa-miR-629-3p
- hsa-miR-1291
- hsa-miR-20b-5p
- hsa-miR-4784
- hsa-miR-376a-3p
- hsa-miR-6840-5p
- hsa-miR-17-5p
- hsa-miR-4271
- hsa-miR-3689d
- hsa-miR-149-3p
- hsa-miR-211-5p
- hsa-miR-548s
- hsa-miR-6785-5p
- hsa-miR-377-3p
- hsa-miR-6851-5p
- hsa-miR-302f
- hsa-miR-3184-5p
- hsa-miR-766-3p
- hsa-miR-30b-3p
- hsa-miR-7106-5p
- hsa-miR-548ah-5p
- hsa-miR-92b-3p
- hsa-miR-185-5p
- hsa-miR-20a-5p
- hsa-miR-7847-3p
- hsa-miR-330-3p
- hsa-miR-3609
